# response to ionizing radiation

Organism: Arabidopsis thaliana
Source: Gene Ontology annotations
Aspect: biological process
Evidence codes: IBA biological aspect of ancestor; IEA electronic annotation; IEP expression pattern; IMP mutant phenotype

Any process that results in a change in state or activity of a cell or an organism (in terms of movement, secretion, enzyme production, gene expression, etc.) as a result of a ionizing radiation stimulus. Ionizing radiation is radiation with sufficient energy to remove electrons from atoms and may arise from spontaneous decay of unstable isotopes, resulting in alpha and beta particles and gamma rays. Ionizing radiation also includes X-rays.

Genes annotated directly (6):
- AT5G52950 (LIM domain protein): involved in, IEA
- AT5G63690 (Nucleic acid-binding, OB-fold-like protein): involved in, IBA
- ATM (Serine/Threonine-kinase ATM-like protein): acts upstream of or within, IMP PMID:12509526 | involved in, IBA
- ATMND1 (Mnd1 family protein): acts upstream of or within, IMP PMID:16442857
- GR1: acts upstream of or within, IEP PMID:11023598
- SUV2 (protein dimerization): involved in, IMP PMID:19619158

Further genes annotated to more specific terms (26):
- CYCB2;1 (Cyclin B2;1)
- CKA3 (Protein kinase superfamily protein)
- CKA2 (casein kinase II, alpha chain 2)
- RAD54 (DNA repair/recombination protein)
- CYCB2;3 (Cyclin B2;3)
- CHR8 (chromatin remodeling 8)
- AT1G20590 (cyclin)
- CYCB1;3 (CYCLIN B1;3)
- CYCB2;4 (CYCLIN B2;4)
- SOG1 (NAC (No Apical Meristem) domain transcriptional regulator superfamily protein)
- ATLIG4 (DNA ligase IV)
- NBS1 (nijmegen breakage syndrome 1)
- MIM (P-loop containing nucleoside triphosphate hydrolases superfamily protein)
- RAD51 (RAS associated with diabetes protein 51)
- ATR (Ataxia telangiectasia-mutated and RAD3-like protein)
- XRCC4 (DNA ligase IV-binding protein)
- BRCA1 (breast cancer susceptibility1)
- XRI1 (x-ray induced transcript 1)
- RAD9 (cell cycle checkpoint control protein family)
- CYCB1;1 (CYCLIN B1;1)
- CYCB1;4 (Cyclin B1;4)
- CYC1BAT (Cyclin family protein)
- CYCB2;2 (Cyclin B2;2)
- ERCC1 (nucleotide repair protein)
- CKA1 (casein kinase alpha 1)
- SMC6A (structural maintenance of chromosomes 6A)

Identifier: GO:0010212
Synonyms: response to ionising radiation; response to ionizing radiation stimulus
Parent terms: is a response to radiation
Child terms with annotated genes: response to X-ray (5); response to gamma radiation (21); cellular response to ionizing radiation (4)
